Transcription factor: ZNF304 (zinc finger protein 304)
Species: Homo sapiens
Database: TransmiR v3, literature

Repressed microRNAs (1):
- hsa-mir-183: SW839, ChIP; PMID 34692488
